FAM115C
Homo sapiens, Enrichr library BioPlex 2017

Set type: proteins that physically interact with the named protein or belong to its complex
Resource: http://bioplex.hms.harvard.edu/

Genes (20):
IGFBP6, RELL1, EFNB3, TAFA3, MANSC1, HAVCR2, CD44, GYPB, TMEM108, DLK1, VSIG4, MADCAM1, CD27, ODAPH, PIANP, GYPA, FLRT1, NLGN3, NPDC1, C3AR1
